Organism: Danio rerio
Source: Gene Ontology annotations
Aspect: molecular function
Evidence codes: IEA electronic annotation

Genes annotated directly: enables, IEA (4):
entpd1, entpd2a.2, entpd2b, entpd8

GO term: apyrase activity
Catalysis of the reaction: a ribonucleoside 5'-triphosphate + 2 H2O = a ribonucleoside 5'-phosphate + 2 phosphate. This reaction consists of two distinct successive phosphate-releasing steps, with NDPs as intermediates. Apyrases are active against both di- and triphosphate nucleotides (NDPs and NTPs) and hydrolyze NTPs to nucleotide monophosphates (NMPs).
Identifier: GO:0004050
Parent terms: is a pyrophosphatase activity
